Organism: Homo sapiens
Source: Harmonizome dataset GO Biological Process Annotations 2015
Set type: biological process

Genes (430):
RPL24, EXOSC9, APOBEC2, RPL32, RPL35, HMOX2, RPL11, TYMP, DCPS, PDE1A, LSM7, PPP2CA, NANOS2, RPL36A, EIF4A3, NCBP1, RNASEH2A, RPL27, EXOSC5, PAN3, NBAS, APOBEC3F, NUDT7, NUDT15, NT5C2,
MGME1, POP1, RAD1, GALT, RPS7, POLD1, EIF4G1, RPL29, UGT1A4, PDE4C, ALKBH1, RPS14, POLR2D, RPL7, SMG9, BLM, RPLP0, SUPV3L1, NTHL1, PDE11A, RPL27A, DPEP1, EXOSC1, PDE10A, TDG,
RPS19, EXOSC4, DPYD, RPS13, FBH1, DCLRE1A, PDE5A, CECR2, RPS3A, KPNA1, FAN1, GTF2H4, GSPT1, EIF3E, RPL31, LSM2, RAD51C, CNP, MAPDA, TUT1, RPS29, PNKP, MLYCD, RPS9, CNOT7,
ENDOG, NCBP2, ZRANB3, QPRT, DNASE1L2, RPSA, SMG8, DPYSL4, RNASEH1, DROSHA, UGT1A1, IDO2, AICDA, RAD9A, SMG1, CNOT4, DEDD2, EIF4A2, UPF1, DDX6, RPL37, EIF4B, RPL38, OAS2, TREX2,
TET2, H1-0, RPL10A, ALDH4A1, UPP2, SMG6, ENTPD1, NT5C3A, BLVRB, ATM, RPS12, PARN, TUT7, PDE7A, RPS27A, ENTPD2, DPYSL2, RPS4Y1, RPS23, UBE2V2, UBA52, RPL37A, DNPH1, HNRNPD, HPRT1,
AGO3, DUT, RPS15A, MLH1, EXOSC3, TATDN3, ABCE1, RPS4X, APLF, MPG, TUT4, ERCC2, LIG1, RAD50, PNPT1, RPL30, ENPP1, PDXP, RPL19, CNOT11, THRAP3, ALDH6A1, AMDHD1, FOXL2, ETF1,
AGO4, AMBP, RC3H1, BLVRA, UBE2N, RPS5, RAD23B, RPL36, CTIF, DFFB, PDE3B, NT5C, MUTYH, UPB1, MTAP, RPL41, HMGB1, RNPS1, RPL39, APOBEC3H, NEIL2, RNH1, PELO, GSPT2, GTF2H3,
DXO, EIF4E, UROC1, AMPD3, XRN1, NUDT5, HMOX1, NEIL3, LSM4, PYM1, CSDE1, KMO, PDE4D, UPF3B, PAN2, DDB1, ERN1, SMG7, RPS15, DNASE2B, CNOT9, LSM3, ERI1, PON3, EXOSC7,
CNOT3, PDE8A, ENDOV, ERCC4, CYCS, RPS10, NEIL1, ENTPD3, GDA, DIS3L2, RPLP2, AGO1, RPL23A, DICER1, PDE7B, RNASEH2B, URAD, ACMSD, CASP3, RPS6, NT5E, SPO11, RNASET2, GEN1, RPL34,
RPL23, EXOSC6, NME1, RPS25, IDO1, RPL14, KHSRP, UPF3A, EXOSC10, CNOT8, KYAT1, RPL13A, RPS21, DNASE1L3, SAMHD1, RPL15, RPS24, RPA2, SMG5, OGG1, EDC3, DIS3L, DNASE1, CNOT10, DNASE2,
RPS3, NT5M, NUDT1, AFMID, NUDT16, RPS11, LIN28B, TATDN1, EXOSC2, NUDT12, CRMP1, AGXT2, RPS17, CYP2A6, ASPDH, XPA, APEX2, MTPAP, RNASEH2C, APOBEC3G, PABPC1, MBD4, ZFP36L1, CCNH, ENPP4,
APTX, EXO5, CNOT1, XRN2, ENTPD4, AIFM1, RPS18, RPS28, HDC, PDE1B, RPL10, SLX4, SMARCAD1, TDO2, SETMAR, HOGA1, PPP2R1A, UNG, MRE11, RPS16, CAT, RBM8A, RPL5, ADA2, DAO,
ENPP3, RPLP1, DIS3, ALDH1L1, PABPC4, GOT2, RPL22, EIF4A1, PDE8B, RPA1, DCLRE1C, ZFP36, PRTFDC1, UPF2, TENT4B, PNRC2, NUDT3, ALLC, RPL12, MNAT1, RPL4, ITPA, PDE2A, PPP2R2A, APEX1,
ERN2, RPS20, ERCC3, DPYSL3, RPL18, GTF2H1, CASC3, GPX1, NUDT18, FEN1, DCP1A, PRODH2, RPL7A, CNOT2, ZHX2, LIN28A, RPL9, ZFP36L2, EDC4, LSM5, CNOT6L, UPP1, DFFA, CDK7, KYNU,
PATL1, HAAO, CNOT12, MGAT1, HAL, XPC, TATDN2, KPNB1, RAD52, PPP1R8, ALDH1L2, TREX1, DHX34, RPS2, MUS81, RPL21, PDE4A, LSM6, RPS27, DERA, CYP1A1, NOCT, ERCC5, DCTPP1, HMGB2,
PDE4B, DCP1B, DNA2, RPL3L, MAGOH, RPL8, PDE3A, RPL35A, TENT2, RPS8, RNASE2, RPL18A, DDB2, RNASE6, RNASE3, PNP, DNASE1L1, RPL3, EXO1, ISG20, EXOG, FTCD, RBBP8, XRCC3, SMUG1,
PAIP1, RPL26, KYAT3, CDA, PRODH, APOBEC1, HINT1, CNOT6, AHCY, RPL6, DPYSL5, HMGA2, ERCC1, RPL13, NT5C1A, POLR2G, MEIOB, DPYS, NUDT9, APOBEC3C, XDH, AADAT, DCP2, LSM1, ADA,
ZPR1, RPA3, EXOSC8, RPL26L1, RPL28

Gene list: heterocycle catabolic process
The chemical reactions and pathways resulting in the breakdown of heterocyclic compounds, those with a cyclic molecular structure and at least two different atoms in the ring (or rings). (Gene Ontology, GO_0046700)
Link: http://amigo.geneontology.org/amigo/term/GO:0046700
